Organism: Homo sapiens
Source: Harmonizome dataset DISEASES Text-mining Gene-Disease Association Evidence Scores
Set type: disease
Association: gene-disease associations from automated text-mining of biomedical literature
Measurement: association by text-mining

Genes (110):
CYP27B1, PHEX, FGF23, VDR, ALPL, ALPG, ALPP, PTH, SLC34A3, CLCN5, EMP1, CYP2R1, MEPE, SPTA1, HEBP1, BGLAP, CYP24A1, FAH, S100G, KL, DMP1, NADSYN1, C10orf88, SLC34A1, TRPV5,
TRPV6, GC, OCRL, ENPP1, MED1, FGF1, HACD3, FAM20C, CALB1, ACYP1, CALCA, SKA1, SLC9C1, GNPTAB, CASR, SLC2A2, ACYP2, MGAM, KHDRBS3, CABP1, SDF4, ATP6V0A2, SLC9B2, MED4, CLDN16,
HSD3B7, CFAP20, ACADSB, LIN37, ATP6V1B1, CKAP2, TRPM6, ACP3, AMELY, SOST, KCNJ1, CAPNS1, AMELX, FDX1, BSND, NANS, CLCN3, PHKG2, PHKB, CFL1, SOSTDC1, TPSG1, SPP1, DSPP, PTHLH,
ALB, USO1, EDARADD, CPS1, CTNS, IGF1, CP, CLCNKB, FDXR, SLC20A2, FRZB, KNTC1, MSX2, TRPV4, LORICRIN, PHKA2, DHCR7, MME, TRPM3, SMS, ATP6V0A4, FGFR1, CTSK, HPR, AMBN,
GCM2, IGFBP3, RARG, GSAP, SLC25A18, CAMP, SOX5, FGF19, ZP3, IGFBP4

Gene set: rickets
A bone remodeling disease that has_material_basis_in a vitamin D deficiency in children which results_in softening and deformity located_in bone. (Experimental Factor Ontology, EFO_0005583)
